decreased susceptibility to type I hypersensitivity reaction
Mus musculus, Mouse Genome Informatics, Mammalian Phenotype annotations of single-gene genotypes

less likelihood or resistance to developing a response manifested by localized or generalized reaction that occurs immediately (minutes) after exposure to an antigen to which the person/animal was previously sensitized; it is IgE-mediated, and mast cell activation and degranulation are hallmarks

Identifier: MP:0005597
Synonyms: decreased susceptibility to anaphylactic shock; decreased susceptibility to anaphylaxis; decreased susceptibility to immediate type hypersensitivity; increased resistance to anaphylactic shock; increased resistance to anaphylaxis; increased resistance to immediate type hypersensitivity
Parent terms: is a abnormal type I hypersensitivity reaction; is a decreased acute inflammation

Genes whose perturbation gives this phenotype (36):
- Pla2g3 (phospholipase A2, group III): Pla2g3<tm1Murm>/Pla2g3<tm1Murm> PMID:23624557
- Cyth2 (cytohesin 2): Cyth2<tm1d(EUCOMM)Wtsi>/Cyth2<tm1d(EUCOMM)Wtsi> PMID:33393815
- Rhoh (ras homolog family member H): Rhoh<tm1Hasu>/Rhoh<tm1Hasu> PMID:19124738
- Fcgr3 (Fc receptor, IgG, low affinity III): Fcgr3<tm1Ttk>/Fcgr3<tm1Ttk> PMID:10330436
- Tnfrsf4 (tumor necrosis factor receptor superfamily, member 4): Tnfrsf4<tm1Nik>/Tnfrsf4<tm1Nik> PMID:11157058
- Ltc4s (leukotriene C4 synthase): Ltc4s<tm1Blam>/Ltc4s<tm1Blam> PMID:23624557
- Alox5ap (arachidonate 5-lipoxygenase activating protein): Alox5ap<tm1Bhk>/Alox5ap<tm1Bhk> PMID:9091580
- Gab2 (growth factor receptor bound protein 2-associated protein 2): Gab2<tm1Hhg>/Gab2<tm1Hhg> PMID:11449275; Gab2<tm3.1Thir>/Gab2<tm3.1Thir> PMID:21653832; Gab2<tm4.1Thir>/Gab2<tm4.1Thir> PMID:21653832
- Ptprc (protein tyrosine phosphatase receptor type C): Ptprc<tm1Mak>/Ptprc<tm1Mak> PMID:8046327
- Serpinb3a (serine (or cysteine) peptidase inhibitor, clade B (ovalbumin), member 3A): Serpinb3a<tm1Gsil>/Serpinb3a<tm1Gsil> PMID:21126757
- Ltb4r2 (leukotriene B4 receptor 2): Ltb4r2<tm1Tksh>/Ltb4r2<tm1Tksh> PMID:23624557
- Suv39h1 (suppressor of variegation 3-9 1): Suv39h1<tm1Jnw>/Suv39h1<tm1Jnw> PMID:22763435
- Lbp (lipopolysaccharide binding protein): Lbp<tm1Buru>/Lbp<tm1Buru> PMID:11160257
- Orai1 (ORAI calcium release-activated calcium modulator 1): Orai1<Gt(XL922)Byg>/Orai1<Gt(XL922)Byg> PMID:18059270
- Stim1 (stromal interaction molecule 1): Stim1<tm1.1Kuro>/Stim1<+> PMID:18059272
- Vipr2 (vasoactive intestinal peptide receptor 2): Vipr2<tm1Ajh>/Vipr2<tm1Ajh> PMID:11698667
- Stxbp2 (syntaxin binding protein 2): Stxbp2<tm1Bdic>/Stxbp2<+> PMID:22694344
- Alox5 (arachidonate 5-lipoxygenase): Alox5<tm1Bhk>/Alox5<tm1Bhk> PMID:7809134
- Ticam1 (TIR domain containing adaptor molecule 1): Ticam1<tm1Aki>/Ticam1<tm1Aki> PMID:20505141
- Lta4h (leukotriene A4 hydrolase): Lta4h<tm1Bhk>/Lta4h<tm1Bhk> PMID:10586081
- Ms4a2 (membrane-spanning 4-domains, subfamily A, member 2): Ms4a2<tm1Chr>/Ms4a2<tm1Chr> PMID:10069418; Ms4a2<tm1Knt>/Ms4a2<tm1Knt> PMID:9586641
- Ptgds (prostaglandin D2 synthase (brain)): Ptgds<tm1Ohy>/Ptgds<tm1Ohy> PMID:23624557
- Cysltr1 (cysteinyl leukotriene receptor 1): Cysltr1<tm1Ykn>/Cysltr1<tm1Ykn> PMID:11932261
- Ccr6 (C-C motif chemokine receptor 6): Ccr6<tm1Lira>/Ccr6<tm1Lira> PMID:11514610
- Cpa3 (carboxypeptidase A3, mast cell): Cpa3<tm3(icre)Hrr>/Cpa3<+> PMID:22101159
- Fcer1g (Fc receptor, IgE, high affinity I, gamma polypeptide): Fcer1g<tm1Rav>/Fcer1g<tm1Rav> PMID:8313472
- Kit (Kit proto-oncogene receptor tyrosine kinase): Kit<W>/Kit<W-v> PMID:23624557; Kit<W-sh>/Kit<W-sh> PMID:23624557; Kit<W-sh>/Kit<W-sh> PMID:30563839
- Ltb4r1 (leukotriene B4 receptor 1): Ltb4r1<tm1Tksh>/Ltb4r1<tm1Tksh> PMID:23624557
- Gna11 (guanine nucleotide binding protein, alpha 11): Gna11<tm1Soff>/Gna11<tm1Soff> PMID:19171764
- Cysltr2 (cysteinyl leukotriene receptor 2): Cysltr2<tm1Ykn>/Cysltr2<tm1Ykn> PMID:15328359
- Cd81 (CD81 antigen): Cd81<tm1Lvy>/Cd81<tm1Lvy> PMID:9482907
- Ptgdr (prostaglandin D receptor): Ptgdr<tm1Sna>/Ptgdr<tm1Sna> PMID:23624557
- Ecm1 (extracellular matrix protein 1): Ecm1<tm1Bsun>/Ecm1<tm1Bsun> PMID:21217760
- Ccrl2 (C-C motif chemokine receptor-like 2): Ccrl2<tm1Lex>/Ccrl2<tm1Lex> PMID:18794339
- Fcer1a (Fc receptor, IgE, high affinity I, alpha polypeptide): Fcer1a<tm1Knt>/Fcer1a<tm1Knt> PMID:8252632
- Ccr2 (C-C motif chemokine receptor 2): Ccr2<tm1Ifc>/Ccr2<tm1Ifc> PMID:10438957
